# PMC9170821-JCMM-26-3183-s001.xlsx-Astro DAPI ERG VaD Vs NC-Gene ERG

Organism: Homo sapiens
Source: Enrichr library Rummagene transcription factors
Set type: gene sets mined from supplementary tables of open-access papers
Resource: https://rummagene.com/

Genes (1290):
AARS1, AASS, ABCA1, ABCA3, ABCA8, ABCC4, ABCC9, ABCD4, ABHD2, ABHD3, ABI3BP, ABR, ABTB2, ACACB, ACSL3, ACTN1, ACVR1, ACVR1B, ADAM23, ADAMTS1, ADAMTS17, ADAMTS9, ADAMTSL3, ADCY1, ADCY2,
ADCY8, ADGRB1, ADGRG1, ADGRL3, ADNP2, ADORA2B, ADRA1A, ADRA1B, AEBP1, AFAP1, AFF4, AGBL4, AHCYL1, AHNAK, AK9, AKAP12, AKAP13, AKAP6, AKAP7, ALDH1L1, ALDH7A1, ALG14, ALK, ALPK1, AMD1,
ANGPT1, ANKDD1A, ANKFN1, ANKIB1, ANKRD28, ANKUB1, ANO5, ANO6, ANTXR1, ANTXR2, AOAH, AP1S2, APBA2, APC, APLNR, APOL6, APOLD1, APP, APPL2, AQP1, AQP4, AR, ARAP2, ARFGAP3, ARHGAP10,
ARHGAP12, ARHGAP21, ARHGAP22, ARHGAP25, ARHGAP29, ARHGAP31, ARHGAP42, ARHGAP6, ARHGEF11, ARHGEF12, ARHGEF26, ARHGEF3, ARHGEF4, ARHGEF6, ARID5A, ARID5B, ARL15, ARL8B, ARMC2, ARMC3, ARMH1, ARNT2, ARRB1, ARRDC4, ARSG,
ASAP1, ASAP2, ASAP3, ASB3, ASPA, ASPNAT, ASRGL1, ASTN2, ASXL2, ASXL3, ATF3, ATG4C, ATM, ATOH8, ATP11A, ATP13A4, ATP1A2, ATP1B2, ATP2A2, ATP2C1, ATP6V0A1, ATP8A1, ATP9A, ATXN1, ATXN7L1,
AUTS2, AVL9, B3GALT5, B3GAT2, B3GAT3, B4GALNT4, B4GALT5, BAALC, BACE2, BACH2, BAG3, BAIAP3, BARD1, BCKDHB, BCL6, BLNK, BMPER, BMPR1A, BMPR1B, BMPR2, BNC2, BOC, BPTF, BRD4, BRINP2,
BRINP3, BRWD1, C1R, C1S, C3, C8orf44-SGK3, CA13, CAB39L, CABCOCO1, CABLES1, CACHD1, CACNA1C, CACNA2D3, CACNB2, CACYBP, CADM1, CADM3, CADM4, CALCRL, CAMK2G, CAMSAP2, CAP2, CAPZA1, CARM1, CARMIL1,
CASK, CASP7, CC2D2A, CCDC14, CCDC146, CCDC170, CCDC175, CCDC190, CCDC3, CCDC30, CCDC85A, CCDC88C, CCL2, CCND2, CCND3, CCNL1, CCT4, CD109, CD38, CD82, CDC14B, CDC14C, CDC7, CDH10, CDH11,
CDH20, CDH4, CDHR3, CDK13, CDK19, CDKN1A, CEMIP2, CEP126, CEP170, CERCAM, CERS6, CFAP210, CFAP43, CFAP44, CFAP47, CFAP54, CFAP69, CFAP70, CGNL1, CHI3L1, CHN1, CHORDC1, CHRDL1, CHST11, CHST9,
CHSY1, CIBAR1, CKB, CLIC4, CLIP1, CLSTN1, CLU, CMIP, CNKSR2, CNN3, CNTN1, CNTN3, CNTNAP3, CNTNAP3B, CNTNAP3C, COBLL1, COG5, COL23A1, COL27A1, COL4A5, COL4A6, COL9A2, COLEC12, COQ8B, CP,
CPD, CPE, CPEB4, CPM, CPNE8, CPVL, CRACD, CREB5, CREM, CRIM1, CRY1, CRY2, CSGALNACT1, CSRP1, CTBP2, CTDSPL, CTNNA2, CTNNA3, CTNNB1, CTNND2, CTTNBP2, CTTNBP2NL, CXCL14, CYB5B, CYBC1,
CYFIP2, CYP4F3, DAAM2, DAB2IP, DAP3, DAPK1, DCLK1, DDAH1, DDIT4, DDX3Y, DDX5, DENND2B, DENND4A, DEPTOR, DGKZ, DIAPH3, DICER1, DIO2, DIP2C, DLC1, DLEU7, DLG2, DMD, DNAH11, DNAH6,
DNAI4, DNAI7, DNAJA1, DNAJA4, DNAJB1, DNAJB6, DNM3, DOCK10, DOCK3, DOCK4, DOCK6, DOCK7, DPP10, DPP6, DPY19L3, DPYD, DPYSL3, DPYSL5, DRC1, DRC11, DSCAM, DSCAML1, DST, DTNA, DUSP16,
DYNC1I1, DYNC2I1, ECM2, EDEM1, EDEM3, EDIL3, EFEMP1, EFHC1, EFNA1, EFR3A, EGR1, EIF3E, ELL2, ELMO1, ELMOD1, ELN, ELOVL2, ELOVL5, EMID1, EMP1, ENGASE, ENO4, ENTPD1, EOGT, EPAS1,
EPB41L2, EPHA4, EPS15L1, EPS8, EPS8L2, ERBB4, ESRRG, ETNPPL, ETV1, ETV6, EVA1C, EVL, EXPH5, EXT1, EYA2, F3, F5, FABP5, FABP5P3, FAM13A, FAM13C, FAM171A1, FAM20C, FAM227A, FAM3C,
FAM81A, FAP, FARS2, FASN, FAT1, FBN1, FBXL14, FBXL2, FBXO2, FDPS, FEM1C, FER, FERMT2, FGF2, FGFR1, FGFR2, FGFR3, FGFRL1, FKBP4, FKBP5, FLNB, FLOT2, FNDC3B, FOSL2, FOXJ3,
FOXN3, FOXO1, FOXP1, FREM1, FRMD4B, FRMD5, FRMD6, FRMPD2, FRMPD2B, FRY, FSTL4, FTO, FUT9, FZD4, GABRA2, GABRA4, GADD45A, GADD45B, GALNT10, GALNT11, GALNT13, GALNT15, GALNT16, GALNT18, GALNT3,
GALNT9, GAPDH, GAS6, GATAD2A, GBF1, GCH1, GFAP, GFRA1, GINS3, GLDN, GLG1, GLI2, GLO1, GLUD1, GLUD2, GLUL, GNA12, GNA14, GNAL, GNAO1, GNAQ, GNG7, GNS, GON4L, GOSR1,
GPBP1, GPC1, GPC5, GPC6, GPCPD1, GPM6A, GPM6B, GPR155, GPR161, GPR37L1, GPR75-ASB3, GRAMD2B, GRIA2, GRIA3, GRIK4, GRIN2C, GRM3, GSN, GUCY1A1, GXYLT2, GYG1, H2AC4, H2AC8, HAMP, HCN1,
HDAC7, HDAC9, HELB, HELZ, HEPACAM, HGF, HIF3A, HIVEP1, HIVEP2, HK2, HMGCS1, HOPX, HPS5, HPSE2, HRH1, HS2ST1, HS3ST3B1, HS3ST4, HS6ST3, HSD17B12, HSD17B7, HSF1, HSP90AA1, HSP90AA4P, HSP90AB1,
HSP90AB3P, HSPA1L, HSPA4, HSPA4L, HSPA5, HSPA8, HSPA9, HSPB8, HSPD1, HSPH1, HUNK, HYDIN, ICAM1, ID2, ID3, IER5, IFI44L, IFT43, IGFBP5, IKZF1, IKZF2, IL17D, IL17RB, IL17RC, IL1R1,
IL3RA, IL6R, INPP4A, INPP5D, INPP5F, INSIG1, INSYN2B, INTS10, IQCK, IQGAP2, IRAK2, ITFG2, ITGA2, ITGA6, ITGAV, ITGB1, ITGB5, ITGB8, ITM2C, ITPKB, ITPKC, ITPR2, ITSN1, ITSN2, JAKMIP1,
JAZF1, JHY, JUN, KANSL1, KAT2B, KAZN, KCND2, KCND3, KCNE4, KCNIP1, KCNJ3, KCNMA1, KCNN2, KCNN3, KCNQ1, KCTD1, KCTD13, KCTD8, KDM3A, KDM4C, KDM5D, KIAA0232, KIAA0586, KIAA1958, KIF13A,
KIF1B, KIF21A, KIF5C, KIF6, KIT, KITLG, KLF7, KREMEN1, KSR1, KSR2, L3MBTL4, LAMA1, LAMA2, LAMA4, LAMA5, LAP3, LARP4, LCAT, LDHB, LDLR, LDLRAD3, LDLRAD4, LGALS3, LGI1, LGMN,
LGR4, LHX2, LIFR, LIMCH1, LIMS1, LINGO1, LITAF, LMNA, LMNTD1, LMO2, LMO3, LMOD1, LONP2, LONRF1, LPAR4, LPCAT2, LPCAT3, LRIF1, LRIG1, LRP1, LRP1B, LRP6, LRRC1, LRRC37A, LRRC37A2,
LRRC37A3, LRRC37B, LRRC3B, LRRC4C, LRRC9, LRRIQ1, LSAMP, LSM6, LUZP1, LY86, LYN, MACF1, MACROD2, MAFF, MAGI1, MAGI2, MAGI3, MAGT1, MAML3, MAN1A1, MAN1C1, MAP1B, MAP2K1, MAP3K13, MAP3K14,
MAP3K6, MAP4K4, MAP4K5, MAP7, MAPK10, MAPK11, MAPK1IP1L, MAPK8IP1, MAPKAPK2, MAPRE2, MAPT, MARK3, MAST4, MAT2A, MBNL2, MBP, MCC, MCL1, MCU, ME1, MED12L, MED15, MED27, MERTK, MFAP3L,
MFGE8, MFHAS1, MFSD11, MGAT4C, MGAT5, MGLL, MGST1, MICAL3, MIDEAS, MIDN, MINK1, MKNK2, MMP16, MOB1B, MOB3B, MOXD1, MPZL1, MRC2, MRPL18, MRTFA, MSMO1, MSN, MSR1, MSRA, MT-ATP6,
MT-CO1, MT-CO3, MT-CYB, MT-ND1, MT-ND2, MT-ND3, MT-ND4, MTERF4, MTMR1, MTSS2, MVB12B, MYBPC1, MYH9, MYLK, MYO5C, MYO6, MYRIP, N4BP2L2, NAIP, NALCN, NALF1, NAMPT, NAV3, NBDY, NCAM1,
NCEH1, NDRG1, NEBL, NEDD9, NEK11, NEK6, NEO1, NEXMIF, NFASC, NFAT5, NFIL3, NFIX, NFKB2, NIBAN1, NKIRAS2, NLGN4X, NLGN4Y, NME7, NOCT, NOL4, NOP58, NPAS3, NPC1, NPL, NR2F1,
NRCAM, NRG3, NRP1, NRP2, NRXN1, NT5DC3, NTM, NTNG1, NTRK2, NTRK3, NUCB1, NUDC, NUDT3, NUDT5, NUMB, NUMBL, NUP98, NWD1, OAF, OGA, OGFOD1, OGFRL1, OLFM1, OLFM2, OPCML,
OPHN1, OSBPL11, OSBPL6, OSMR, OXR1, P4HA1, PACRG, PALD1, PALLD, PAN3, PAPPA, PARD3, PARD3B, PARVA, PARVB, PBX1, PCED1B, PCGF5, PCLO, PCMTD1, PCNX2, PCSK5, PDE3A, PDE4B, PDE4D,
PDE4DIP, PDK4, PDZRN3, PDZRN4, PFKFB2, PGAM2, PGM5, PHACTR1, PHACTR3, PHC2, PHF21B, PHGDH, PHLDB1, PHYHD1, PHYHIPL, PI16, PICALM, PID1, PIGA, PIK3C2A, PIK3IP1, PIP4K2A, PIR, PITPNC1, PKN2,
PKNOX2, PLA2G4C, PLCB4, PLCD1, PLCE1, PLCL1, PLCXD3, PLEKHA2, PLEKHA5, PLEKHA6, PLEKHM2, PLOD2, PLP1, PLSCR1, PLXDC2, PLXNC1, PML, PMP2, PNISR, PNKD, PNPLA7, PNPLA8, PODXL, POLR2A, POLR3A,
POR, POU3F2, PPFIA2, PPIL6, PPM1K, PPM1L, PPP1R12B, PPP1R15A, PPP1R1C, PPP2R1B, PRAG1, PRDM16, PREPL, PREX2, PRICKLE2, PRKAG2, PRKAR2B, PRKCA, PRKX, PRKY, PRNP, PROM1, PROS1, PRPSAP1, PRR16,
PSD2, PSD3, PSMA1, PSMG4, PTAR1, PTCH1, PTCHD1, PTGES3, PTN, PTPA, PTPN20, PTPN9, PTPRD, PTPRG, PTPRK, PTPRZ1, QKI, RAB11FIP2, RAB30, RAB31, RAB34, RAB3GAP2, RAB5A, RAB6A, RAB6C,
RAB6D, RALGAPA2, RALGDS, RANBP9, RANGAP1, RAP1B, RAP1BL, RAP1GAP, RARB, RASGEF1A, RASGEF1B, RASL12, RB1, RBFOX2, RBMS1, RBMS3, RCAN2, RCSD1, RDX, RELB, RELL1, RERG, RETREG1, RFTN2, RFX2,
RFX3, RFX7, RGL1, RGMA, RGR, RGS16, RGS20, RGS9, RHOB, RHOT1, RHOU, RHPN1, RHPN2, RHPN2P1, RIC8B, RIGI, RLIM, RND1, RNF122, RNF13, RNF130, RNF144B, RNF182, RNF19A, RNF213,
RNF43, ROBO1, ROBO2, ROCK1, ROR1, RORB, RPS4X, RPS6KA2, RPS6KL1, RRBP1, RTN1, RTN4, RUBCNL, RUNX1T1, RYBP, RYK, RYR1, RYR3, S100B, SAMD11, SAMD12, SAMD4A, SAMD4B, SAMHD1, SARAF,
SAT1, SBNO2, SCARA3, SCFD1, SCG3, SCYL2, SDC2, SDCCAG8, SDS, SEL1L3, SELENOW, SEMA3A, SEMA3D, SEMA4B, SERPINE2, SERPING1, SERPINH1, SERPINI2, SESN1, SEZ6L, SGCD, SGK1, SGK3, SH3BGR, SH3BGRL,
SH3GL2, SH3GLB1, SH3KBP1, SH3RF1, SH3YL1, SHISA5, SHOC2, SHROOM3, SHTN1, SIDT1, SIK2, SIK3, SIPA1L1, SIPA1L2, SKAP2, SKI, SKIC8, SLC11A1, SLC13A5, SLC14A1, SLC16A9, SLC1A2, SLC1A3, SLC1A4, SLC20A2,
SLC22A15, SLC22A23, SLC24A2, SLC24A4, SLC25A18, SLC25A25, SLC35D4, SLC35F1, SLC35H1, SLC38A1, SLC38A2, SLC38A3, SLC39A11, SLC39A14, SLC3A2, SLC43A2, SLC44A1, SLC44A3, SLC4A4, SLC6A1, SLC6A11, SLC6A9, SLC7A10, SLC8A1, SLC8A3,
SLCO1A2, SLCO1C1, SLCO3A1, SLITRK5, SMAD2, SMAD3, SMAD9, SMIM20, SMIM29, SMOC1, SMTN, SMURF2, SMYD3, SNAP23, SNCA, SNCAIP, SNED1, SNORC, SNTA1, SNTB1, SNX29, SNX29P2, SNX7, SOAT1, SOCS3,
SORBS2, SORCS2, SORCS3, SORL1, SORT1, SOX2, SOX5, SP100, SPAG1, SPARC, SPATA6, SPON1, SPP1, SPPL2A, SPRED1, SPRED2, SPRED3, SPRING1, SPTAN1, SREBF1, SREBF2, SRGAP3, SRI, SRPX, SRPX2,
SSH2, ST18, ST3GAL1, ST3GAL6, ST6GAL1, ST6GALNAC3, ST8SIA1, STAMBPL1, STARD13, STARD3, STAT3, STAU1, STIP1, STK24, STK3, STK32A, STK40, STOX1, STUM, STX12, STX7, STXBP5L, STXBP6, SULF1, SUMF1,
SYBU, SYNDIG1, SYNE1, SYNPO2, SYNPR, SYT11, SYTL4, TAFA1, TANC1, TAP1, TAPT1, TARS1, TBC1D10A, TBC1D15, TBCK, TBXAS1, TCAF2, TCAF2C, TCF7L1, TCF7L2, TCP1, TCP11L2, TEAD3, TECR, TENM2,
TENT4B, TESC, TET1, TEX14, TEX2, TEX9, TF, TFRC, TGFB2, TGFB3, TGFBR2, THSD4, TIAM1, TIMP3, TIPARP, TMBIM1, TMBIM6, TMCC3, TMED10, TMEM108, TMEM132A, TMEM132C, TMEM132E, TMEM144, TMEM156,
TMEM164, TMEM232, TMEM248, TMEM38A, TMEM38B, TMPRSS3, TMTC2, TNC, TNFRSF1B, TNKS2, TNR, TNRC6A, TNS2, TOB2, TOP1, TP53BP2, TPCN1, TPM4, TPST1, TRAF3, TRAF3IP2, TRANK1, TRIM2, TRIM26, TRIM47,
TRIM9, TRIO, TRMT9B, TRPM3, TRPM4, TSHZ2, TSPAN6, TSPAN7, TSPYL2, TTC19, TTC21A, TTLL7, TTLL9, TTN, TTYH3, TUBA1B, TUBB2A, TUBB2B, TULP3, UBAC2, UBAP1, UBASH3B, UBB, UBE2B, UBE2H,
UBE4B, UCHL1, UGCG, UGP2, UNC5C, USH1C, USP54, USP6NL, USP9X, USP9Y, UST, UTRN, UTY, VASN, VAV3, VCAN, VCL, VOPP1, VRK2, VWA1, VWA3A, VWA3B, WARS1, WBP2, WDFY2,
WDFY4, WDR11, WDR49, WIF1, WNK2, WNT5B, WTAP, WWC1, WWTR1, XAF1, XKR6, XPOT, XYLT1, YAP1, YARS1, YBX3, YTHDF1, YY1AP1, ZBTB16, ZBTB38, ZC3H12C, ZCCHC24, ZDHHC14, ZDHHC15, ZEB1,
ZFAND2A, ZFP36, ZFP36L1, ZFYVE28, ZHX3, ZIC1, ZNF136, ZNF274, ZNF318, ZNF333, ZNF516, ZNF608, ZNF609, ZNF703, ZNRF3

Study: PMC9170821
